# Thrombocytopenia 4

Organism: Homo sapiens
Source: Rat Genome Database disease ontology annotations
Evidence codes: EXP inferred from experiment; IAGP association of genotype and phenotype

Genes annotated directly (1):
- CYCS (cytochrome c, somatic): EXP from CTD; IAGP from ClinVar; IAGP from OMIM; 3 more

Identifier: DOID:9008648
Synonyms: THC4; Thrombocytopenia, Autosomal Dominant, 4
Parent terms: is a thrombocytopenia
